Gene list: LNZTA3WT4
Species: Homo sapiens
Database: Enrichr library DepMap CRISPR GeneDependency CellLines 2023
Set type: genes whose CRISPR knockout reduces the fitness of a cancer cell line
Resource: https://depmap.org/

Genes (615):
AARS2 AASDHPPT ABHD17A ADAM11 ADAMTSL4 ADAT3 ADSS2 AGAP2 AHCYL1 AIFM1 ALDOC AMBRA1 ANKRD34A ANKRD35 ANKS6 ANP32E ANXA9 ARHGAP29 ARHGAP9 ARID1A ARID2 ARMC5 ARMC6 ARMH1 ARNT
ARRB2 ASIC1 ATIC ATP1B3 ATP5MG ATP5PO ATXN10 AVIL AVPR1A B3GNT4 B4GALNT1 BAP1 BARD1 BCDIN3D BCL9 BET1 BLTP2 BNIPL BOD1L1 BOLA1 BOLA3 BRAT1 BTAF1 C12orf56 C17orf58
C18ORF21 C1orf54 C1orf56 C1QBP C2CD4D C3orf38 C9orf78 CAB39 CAD CALCA CALCB CAMLG CAND1 CASC3 CBLL1 CCDC12 CCDC51 CCDC62 CCP110 CD160 CD2BP2 CD300LG CDC25A CDC25B CDC42BPG
CDC42SE1 CDIN1 CDK13 CDK5RAP3 CDS2 CELF3 CEP44 CEP55 CERS2 CFDP1 CGN CHCHD5 CHD1L CHTF8 CHTOP CIART CIRSR CIT CITED4 CKAP2L CLUH CNGA1 CNN2 CNOT2 COA6
COA7 COASY COG2 COG4 COG6 COIL COMTD1 COQ2 CORO6 COX11 COX14 COX4I1 COX4I2 COX5B COX6B1 COXFA4 CRIPT CTDNEP1 CTSS CUL2 CWC25 CWF19L1 CXCL2 CYC1 CYP27B1
CYP2R1 DCTN1 DDIT3 DDX28 DERL1 DHODH DHRS13 DHX35 DIAPH3 DICER1 DIP2B DIPK1A DNAJB6 DNAJC19 DNLZ DNM1 DOLK DPH1 DPH2 DPH6 DPY30 E2F1 E2F3 EAF1 EARS2
ECHS1 ECM1 EDC4 EEF1A1 EEF1AKMT3 EEFSEC EGLN1 EHD1 EIF1AY EIF3L ELAVL1 ELOF1 EMC1 ENDOG ENO1 ENPP7 ENSA EPOP ERAL1 ESRRA EXT1 EXT2 EXTL3 FAAH FAF2
FAM229A FAM50A FANCC FBLIM1 FCGR1A FERMT2 FGF19 FGF4 FGFR1 FH FIMP1 FMNL1 FOSL1 FOXK1 FPGS FRS2 FUT4 GABPB2 GADD45GIP1 GART GCN1 GDF5 GET1 GET4 GFM1
GGCX GIT1 GJA5 GLI1 GLRX3 GLRX5 GOLPH3L GOLT1B GPATCH8 GPI GPR137 GTSE1 H2AC21 H2AC8 H2BC17 H3-3B H3-4 H4C4 HAPLN2 HAPSTR1 HARS2 HEXIM1 HJV HNRNPA1L2 HNRNPD
HORMAD1 HOXD11 HOXD13 HRNR HSD17B12 HSF1 HSP90AB1 HSPA14 HTATIP2 ICE2 IGHMBP2 IL36A IMPDH2 INHBE INO80C INPP4A INTS10 INTS13 INTS14 INTS15 INTS4 IRAK4 ITGA10 ITGAV JUN
KATNB1 KCNJ9 KCTD10 KDM8 KDSR KEAP1 KIF14 KIF22 KIF2A KIF5A KLF16 KLHL11 KMT2D KMT2E KNTC1 KPNA6 KRTAP10-9 KRTAP21-1 LARP4 LARS2 LCE1B LCE1F LCE2C LCE3A LCE3C
LCE4A LEMD2 LEMD3 LENG8 LIG1 LIN7C LINGO4 LIX1L LMNA LMNB1 LRRC59 LSM12 LTBP3 LUC7L2 LYSMD1 MALSU1 MANF MAP2K7 MAP3K11 MAP3K7 MAP4K2 MAPRE1 MBNL1 MBTPS2 MCMBP
MDM2 MED7 MEIOC MEN1 METTL1 METTL15 METTL17 METTL5 MGAT2 MINDY1 MIPEP MLLT11 MLX MPRIP MRE11 MRGPRF MRM1 MRPL12 MRPL14 MRPL16 MRPL17 MRPL18 MRPL19 MRPL28 MRPL44
MRPL47 MRPL50 MRPL51 MRPL9 MRPS18B MRPS2 MRPS25 MRPS26 MRPS27 MRPS28 MRPS31 MRPS35 MRPS7 MTIF2 MXRA7 MYEOV MYLK2 NACA2 NAMPT NBL1 NCKAP5L NCOA6 NDRG3 NDUFA6 NDUFAF3
NDUFB1 NDUFB11 NDUFS2 NECAB3 NEMP2 NFATC2IP NFE2L1 NFKBIE NFRKB NISCH NKAPD1 NOA1 NONO NPEPPS NPM1 NR2C2AP NRDC NSMCE1 NSMCE2 NSMCE4A NSRP1 NSUN4 NUDT17 NUP35 NUP58
NXT1 ODR4 ORC3 OTUD7B OXSM P4HA1 PAQR6 PARS2 PCM1 PDCD5 PDCD6IP PDE3B PDGFRA PDK2 PDZK1 PEX11B PGP PI4KB PIGY PIP4K2C PITRM1 PLAAT5 PNKP POC1A POFUT4
POGZ POLR1D POLR1G POLR2M POLR3D POLR3GL POU2F1 PPCS PPIB PPME1 PPP2R2A PPP6C PPY PRCC PRDM10 PRDX1 PRDX2 PRKAR1A PRKRIP1 PRORP PRPF39 PRRC2A PRSS50 PRUNE1 PSMB11
PSMC3IP PSTK PTCD1 PTCH2 PTDSS1 PTRH2 PUS7L PYGM PYURF QRICH1 QRSL1 RAB1A RAB6A RAD54L2 RARS2 RASGRP2 RBIS RBM10 RBM27 RBSN RCC1L RCOR2 REEP1 REST REV3L
RFX5 RGP1 RHOF RHPN1 RIF1 RIIAD1 RMI2 RNASEK RNF123 RNF40 RORC RPL13A RPL15 RPL21 RPL23A RPL35A RPL36A RPL6 RPL7L1 RPP25L RPRD2 RPS10 RPS2 RPS6KA4 RPSA
RPUSD4 RRN3 RRP36 RSAD1 RSPH9 RTN4IP1 RTRAF RTTN S100A14 S100A16 SAP130 SCG5 SCN5A SCNM1 SDHA SDHB SEC23A SELENBP1 SEMA6C SEPHS1 SEPHS2 SEPSECS SERINC4 SFTA2 SLC25A26
SLC29A2 SLC35B2 SLC38A2 SLC3A2 SLC4A1AP SLC4A7 SLF1 SLX9 SMARCC1 SMG1 SNRNP48 SNRPA SNRPD3 SOWAHC SPCS1 SPRR1A SPRR1B SRRM2 SSBP1 STAMBP STARD7 SUCLA2 SUMO2 SURF4 SVBP
SYNCRIP TACC3 TADA2A TBKBP1 TBL1XR1 TBX6 TCHH TDRKH TEFM TEN1 THAP12 THEM5 THOC6 TIGD1 TIMM50 TIMM8A TIPARP TIPE2 TKT TLCD1 TM9SF3 TM9SF4 TMOD4 TMT1A TMX2
TPRKB TRAPPC13 TRAPPC2L TRIM9 TRNAU1AP TROAP TSC22D2 TSEN34 TSFM TSPAN31 TUFM TWNK TXNDC17 TXNRD1 TYRO3 UBA5 UBA6 UBAP2L UBE2A UBE2D4 UBE2S UCHL5 UFC1 UFL1 UFM1
UMPS UNC50 UQCC1 UQCC3 UQCR11 UQCRB UQCRQ USE1 UTP14A UXS1 VCL VOPP1 VPS45 VPS4A VPS54 WAC WDR36 WDR38 WDR4 WDR70 WDR73 WDR76 WDTC1 WNT1 WRN
XRCC2 XYLT2 YEATS2 YPEL3 ZBTB39 ZC3H13 ZC3H3 ZEB2 ZNF143 ZNF208 ZNF236 ZNF273 ZNF593 ZNF687 ZZZ3
